Organism: Homo sapiens
Source: Harmonizome dataset TISSUES Text-mining Tissue Protein Expression Evidence Scores
Set type: tissue
Association: protein-tissue associations from automated text-mining of biomedical literature
Measurement: association by text-mining

Genes (1647):
ESR1, KLK3, ERBB2, PGR, AR, TP53, REN, BRCA1, ALB, GNRH1, INS, EGFR, IGF1, BRCA2, AKT1, ACE, TGFB1, DNAH8, ALPP, ALPG, ALPL, LYZ, FN1, PTH, CASP3,
CDH1, SOD2, CD79A, ACP3, CAT, BAX, HSD3B1, CCND1, ESR2, CSN1S1, PRL, PCNA, PTEN, GPX1, AQP2, GPX4, GSTA1, GPX5, GSTA2, GSTA3, GSTA4, PGF, TNF, AFP, SHBG,
AMH, FSHR, PTGS2, SRC, MMP2, TF, CST3, SRY, NPPA, MTOR, JUN, HRAS, ACR, MMP9, NPHS1, AVP, WT1, KNG1, CD44, LEP, DECR1, ABCB1, LCN2, ADCY2, IL1B,
FBXL20, CDKN2A, PLG, LRSAM1, VEGFA, MGAM, CD4, IGFBP3, STAR, B2M, MSH6, IL6, ANXA5, CDKN1A, CALM2, CALM1, PARP1, CALM3, NOS3, CSH2, HSPA4, GLB1, ZP3, CSH1, IGFBP1,
KRT5, POMC, CTSD, CABIN1, EDN1, PLAU, LRP2, CDK2, RNASEH2A, CALCA, KRT7, INHA, INSR, IGF2, CFTR, STAT3, PTHLH, FOS, AGT, LHCGR, CASP8, GJA1, GOT2, DNTT, FGF2,
CCNB1, NR3C1, BIRC5, CDK1, FOLH1, VDR, ACTG1, BCL2L1, RB1, HSD17B1P1, HIF1A, OXTR, MUC1, ABCG2, CYP19A1, TSPO, AKR1B1, NPHS2, CYP1A1, ACTB, CSN2, CCL2, HSP90AA1, GDF9, PKD1,
ICAM1, CD34, KRT14, H3-3B, H3-3A, CASP9, AHR, ERBB3, HLA-A, IGF1R, FTH1, PLA2G1B, PPARG, TIMP1, H3-7, FGF23, FLT1, GGT1, F2, NR3C2, DHFR, GAPDH, SPP1, HSD17B6, CCN2,
MLH1, GSR, FTL, LALBA, CDK4, FGF1, PRLR, PAEP, FST, TMPRSS2, ODC1, NOTCH1, SLC2A1, SST, HLA-C, HSD11B2, BCL2, TJP1, GOT1, SMAD2, G6PD, NR5A1, FASLG, TIMP2, VCL,
TNFSF10, KRAS, GSTP1, EDNRA, HBA2, MDM2, LAP3, HAVCR1, RAC1, KCNJ1, HBA1, VWF, CYP2B6, SERPINE1, F3, RAC3, ATM, ENO2, MME, CRP, KRT20, PDE5A, ZNF135, CYP1B1, MSH2,
SLC22A6, CAV1, F8, CDC42, LTF, IGFBP2, UMOD, GUSB, CXCL8, PIWIL1, INSL3, KRT8, SGK1, DMRT1, TOP1, PDPN, BMP15, HDAC9, KL, IL1A, THY1, SLC22A8, FOXL2, PRM1, CDKN1B,
TERT, MET, HMOX1, CD68, CTSB, AMELX, ZHX2, PLAT, NPR1, TAC1, SOX9, DAZL, PIK3CA, GAST, SMUG1, FURIN, ZP2, GCG, AMELY, NANOG, JAK2, HLA-G, CYP27B1, PAX2, GUCY2C,
FGFR2, RAD51, PPIG, ERBB4, PIP, TFRC, DNMT3B, ACE2, AQP1, ITGA2, ERVW-1, H2AX, AMACR, AREG, CDH2, TLR4, CASR, AQP3, SRD5A2, IL2, IFNA1, ADM, GRP, MAPK3, GLS2,
FASN, SMAD3, NCAM1, TXN, BMP7, IRS1, CHGA, PTGS1, EZR, MMP1, DNMT1, CYP17A1, KLK2, ZP4, NRAS, WFDC2, PPARA, AGTR1, PTPN11, NPY, LGALS1, NR0B1, CD24, TGFB2, IGF2R,
RASSF1, CD46, MPO, TRPC6, LPL, PKD2, MKI67, SYNPO, NGF, GHR, HBEGF, MAPK8, WNK4, LDHC, NT5E, OCLN, CREB1, MYC, BMP4, ATP11A, PKD1P6, KRT18, VCAM1, PDGFB, CUBN,
TUBA1A, HLA-B, SEBOX, NPS, GLS, CTNNB1, IFI30, STRA8, ARSH, LDLR, KITLG, PRM2, NFKBIA, IGHV3-30, CSNK2B, ANPEP, TGFBR2, TRPV5, TSC2, SULT2A1, RARA, KDR, SPAM1, EPO, CHRM3,
GNRHR, TAP1, IGFBP5, SP1, SCARB1, KCNQ1, SERPINH1, APRT, CXCL12, AVPR2, GH1, PLK1, MMP7, H2AC18, H2AC19, HOXA10, XIAP, STS, CD55, H2AC20, GSTM2, HPGD, AKR1C3, DPP4, KCNJ3,
DAO, ADAM2, SERPINC1, STAT1, PKM, FRY, MMP14, CA2, SCGB1A1, SLC35A2, MPV17, LEPR, MB, EDA, KLK1, CLU, PTCH1, MSMB, CHRNA4, HDAC1, GRB2, PAPPA, STX2, SERPINB1, PRKN,
ZP1, CD2AP, FGFR1, ST8SIA2, GDNF, HK1, CTSS, EIF2AK3, CA9, H4C13, HSD17B1, TPM3, H4C16, ADRB2, ABCC2, H4C3, H4C2, H4C1, H4C6, H4C5, H4C4, H4C12, H4C11, H4C9, H4C8,
H4C15, UGT1A1, H4C14, HPRT1, SYP, PLEK, CD9, IVL, VIP, TTR, MGAT5, STX1A, LGALS4, CHEK2, C3, UGT1A9, RPS6KB1, HNF1B, MNX1, EGR1, GPER1, FGF7, NHERF1, SHH, PTGER4,
HGF, ABCC3, PTPA, TNC, MIB1, KYAT1, PXN, TLR2, CTSL, DICER1, KCNMA1, LGALS7, POR, TGFB3, SOX2, SCNN1G, HNF4A, ACHE, ADRA1A, HSD11B1, ANK1, SPAG9, SLC26A4, CCR5, PRKDC,
MAPK14, SELE, CCND2, NMU, POU5F1, ABCC1, EIF4E, BGLAP, LGALS3, KCNE1, SLC12A1, AKR1C1, EZH2, TRPV1, PTGES, MMP3, CRH, LOX, ETV4, APOE, PTPN12, SMAD4, STAT5A, HSPA8, ANXA2,
RET, UGT1A8, CATSPER1, CASP7, UGT1A4, CDC25C, CSF2, HPGDS, BECN1, SLC12A3, SCNN1A, THBS1, HNRNPC, SULT1E1, NME2, SLC3A1, PRTN3, AURKB, FOXA1, LDHA, APOA1, ALAD, COMT, PTPN3, LPA,
UGT1A10, NEDD4L, EIF4EBP1, TYMS, CYP3A4, CALB1, FUT4, SDC2, DNMT3A, KCNJ2, UGT1A7, CLCN5, UGT1A5, CHEK1, GLA, SDC1, AGXT, SLCO1B1, PKLR, TNFRSF1A, DAZ2, CARD17P, FHIT, PTPRD, CLDN7,
TIMP3, G6PC1, HNRNPDL, SYCP3, ACTN4, MIR21, OPRM1, TYMP, DAZ1, ILK, HPR, TRPV6, GATA4, POU5F1B, EIF3A, ADA, IL10, RPS6, THBD, SERPINA4, PTGDS, AMHR2, SERPINB6, NUCLEOLIN, ADRA1B,
GHRL, SMAD7, ATP6AP2, TNS1, CDK6, KCNA1, RHCG, AMBP, CD59, ABCC4, CHRFAM7A, COL4A3, ENPEP, KRT19, DNM2, F2R, CALR, WNK1, DCN, TRH, LATS1, FOLR1, BCL2L11, VHL, CTRL,
SLC4A4, KCNJ11, CYLD, HSF1, MAGEA3, NME1-NME2, CLCNKB, ZEB1, DNMT3L, OPTN, NF1, FGF4, RNASE1, PLCZ1, SORD, SP6, UGT1A3, CP, FBP1, IDH2, CDX2, HSPD1, TH, ADRA1D, CLDN1,
PSCA, SLC22A2, NOX4, SERPINA6, GGT2P, MX1, HSD17B2, ID1, CYP2E1, PRDX5, BSG, CPEB1, MCM8, PAX8, ABCC8, S100G, ANGPT1, HMGCR, CTCF, FDX1, GSTM1, CYP1A2, TOP2A, HAS2, PROM1,
SIRT1, TAS1R3, AMFR, DDIT3, GATM, TGFBR1, LNPEP, M6PR, GRPR, PKHD1, EPOR, CLDN16, H2BC1, SLC9A3, RARS1, YBX1, MAPK1, RBP1, SLC5A5, NPPC, MCM7, APOB, BARD1, AMBN, GHRH,
MDH2, HP, STC1, IL2RA, MAGEA4, HSD17B3, DSPP, TSHR, SLC34A1, MDH1, EPCAM, NQO1, GLI1, TES, PGRMC1, SKP2, BCHE, PSG9, NID1, HPSE, H2BC9, PMS2, CD36, H2BC5, CLDN4,
CREM, RHO, ADCYAP1, SDF4, GATA3, H2BC26, H2BC18, CFH, TSPY3, TSPY10, TSPY1, ETS1, CANX, LPO, GNAQ, YY1, DDX4, KCNA5, FOXP3, S100A4, MBTPS1, EDN3, OCRL, GPX3, FCGRT,
ITGA6, FOLR2, SCARB2, SUCLG2, H2BC7, H2BC4, IL18, CDC25A, PAK1, TYRO3, SLC2A2, PEBP1, MFGE8, WDR20, TBP, DNASE1, ACKR1, HSP90B1, CDKN1C, ANXA1, PALB2, CTSC, GP5, ANGPT2, KLF10,
GJB2, TNP2, VEGFC, P2RY2, ERCC2, OVGP1, STK11, MGP, MSN, CYP11B2, DIABLO, ZFY, ATP4A, KLK4, EDNRB, TALDO1, ENAM, GPI, GSK3B, MECOM, MMP11, DDX19B, MIF, SRSF1, GSN,
CD86, TICAM2, RELA, CXCR4, ATP12A, CD6, ELANE, PDGFRB, KISS1R, CCNB2, FADD, SLC10A1, CYP21A2, EREG, CALB2, FLCN, GADD45A, CNR1, ITGB3, HMGA2, BMP6, SEMG1, ZBTB16, CXCL1, P4HB,
ELAVL1, JAG1, TFF1, SPARC, BUB1B, SALL4, PIGR, NCOA2, NCOA1, MAP4, ANG, SELP, PER1, UBE2H, FLG, PIDD1, FGD1, CRYZ, TRPC3, CYP11A1, HNF1A, SELENOS, LIG3, NFIC, DPEP1,
CHKA, PTGFR, BMP2, PTER, ERCC1, CBS, SLC1A5, NKX2-1, XPO1, LCK, MAPT, AQP4, CR1, SLC22A1, FOXP2, CXCL10, MMUT, AMD1, CLDN3, ITGB1, CCNA1, IFNB1, MTHFR, SREBF1, ABO,
SCNN1B, ENGASE, TYR, IDO1, AURKA, APAF1, GNA11, NFIX, GNRH2, TG, KLF4, PKN1, EIF4G1, SLCO1B3, MAGEA1, ARRB2, KCNJ5, CSF1R, TFPI, PDXP, KAT5, LIPE, ARF6, AIFM1, GRIN2A,
SERPINA5, MACROH2A1, FYN, CSF1, AKT2, CBARP, PRRC2A, TACR2, PGK1, BDKRB2, GNA15, PABPC1, FOXM1, EEF2, PRF1, SFN, SLC6A1, NTS, COL18A1, KISS1, RAD51C, REL, DLL1, TLR3, NGFR,
TPM1, BIRC2, CDC20, CCNE1, NFIB, TBX1, GDF15, CYB5A, CALD1, CDH5, RNASEL, SLPI, B3GAT1, BMI1, NOS2, MMP10, EEF1A1, MMP20, CTSA, IL4, B4GALT6, RDX, P2RX1, FSCN1, PER2,
SRSF2, FOXO1, TRPM6, PHB1, MAGEC1, LAMB2, ANXA7, PHB2, RALA, BTC, F5, B3GAT2, GYPC, NECTIN1, MAP2, CTTN, CSK, SLC14A2, TFAP2A, FBLL1, IFNA2, CDSN, FH, XRCC1, RARB,
RXFP1, NES, HOXB13, SPO11, ERAS, PRSS8, HAMP, BUB1, GRB7, MLANA, HMGB1, EIF2S1, HEATR6, CCN1, SCD, BCR, CSN3, CBL, PTGIR, SPHK1, TAT, CD3E, CCND3, CREBBP, PYGM,
COL4A5, NR5A2, ADCY10, NFAT5, DBH, SLC6A7, NFIA, CDC25B, EPHX2, EMP1, PROS1, GNAS, FKBP4, CYP2D6, SLCO2B1, SSTR2, ESRRA, CYP24A1, MGAT4C, SOCS3, CASK, WNT5A, CD82, H2AB1, H2AB2,
PYGL, MCAM, WEE1, DSP, FGF10, PYGB, NCOR1, PDE4A, UNK, HSPA9, PFKM, FGF9, PI3, UBE2S, CLCNKA, AGO2, UGT1A6, MUC5B, SLC2A9, ENO1, STAT5B, H1-6, CTCFL, PTPN1, ATAD2,
AKR1C2, CYCS, NOTCH2, DES, ABCA1, GSS, HSPA2, TFE3, CEACAM1, TRPV4, SLC22A12, RAC2, CCL5, H2AZ2, FIGLA, ADGRL1, TNP1, AQP7, SLC5A4, LAMP1, HBB, HLA-E, GC, COIL, KIRREL1,
NANOS2, SNRPN, SLC29A1, H2AC8, H2AC4, TSG101, AZGP1, SCN4A, DDC, VCAN, ECE1, LCAT, ARRB1, IRF1, LIF, TXNL4B, H2AC17, NOTCH4, P2RX2, NOTCH2NLA, NFE2L2, NOBOX, H2AC11, H2AJ, DBT,
SYCP1, PIK3C2A, MYLK, F7, BCKDHB, MMD, SMARCA4, SAA1, MACROH2A2, NHERF2, LYVE1, TGOLN2, BGN, NUMA1, FGFR3, H2AC14, H2AC7, H2AC12, JUP, PSMC6, SLCO4A1, UGT2B7, NLE1, ACRV1, RXRA,
MYH9, BSND, MYB, TACR1, MYD88, WWOX, ADRB1, SMO, MIXL1, BIRC3, CDIPT, ABHD14A, PLA2G4A, ETV1, ETV5, JAK1, APP, ARSA, PDYN, GZMB, NEDD4, ALK, KCNA2, PC, ADAM17,
MAPK9, FLNA, CENPV, C5AR1, CYP2D7, XRCC6, WNT3A, KCNQ2, RUNX2, SLC8A1, MMP13, PCLAF, DPAGT1, KCNJ12, GPC3, XBP1, CRK, UPK3A, TOP3A, CLDN11, FSHB, TNFRSF11B, AHSG, CALCR, EEF1A1P6,
HTR3A, NPR3, SULT1A1, ANXA4, KAT2B, GLUL, AOC3, TRIM37, MPIG6B, NDUFAB1, CD40, ST14, AKAP4, BTG2, HDAC2, UBE2K, RGN, TFPI2, GRIN2B, FOSL1, EEA1, KRT10, SLC28A1, ADAMTS1, LIG1,
HEXD, IRS2, HPN, GSTT1, GATA2, ARID1A, CLEC10A, SKP1, MTA1, CDC6, PTPRC, SIX2, SMPD1, PLIN2, AXL, CYP26A1, CALCRL, GFAP, SLC7A9, CCK, C1QBP, CCNA2, MAOA, FUT2, NDRG1,
SFRP1, MDK, RHBG, APOD, TWIST1, ZEB2, GSTT4, PDZK1, NR6A1, POLI, ARF1, ITGB4, HOXB7, HOXA11, AGER, EPHA2, AQP5, CYP11B1, NPM1, ITGAM, KCNA4, TAGLN, RXFP2, IZUMO1, THRA,
KLKB1, DIRAS3, APOL1, AKAP3, TLR1, SHC4, EPHX1, CCR2, UTS2, FUT3, SRD5A1, HPX, SLCO1C1, PHEX, SLC22A11, SLC47A1, LIG4, PGC, CSNK2A1, MGMT, TBK1, KMT2A, IL1RN, TGM2, NPTXR,
ATF3, CST4, MCM2, CA4, PLD2, TGM1, SUZ12, TLR9, TRPM8, CTAG2, DDO, SALL1, MRE11, PIWIL2, SFRP4, TNFRSF1B, SPTB, XPA, PTN, NRP1, WNT11, RACK1, TSC1, IFNG, ISG15,
GP2, UBB, PNOC, RETN, SLC4A1, CHRM2, LARS1, GUK1, CRABP2, GAL, DAXX, TJP2, NR1I2, OSGEP, DLK1, SLC3A2, CNTN5, LY96, PPP1CC, ALPI, OR2AG1, BMPR2, GTF3A, VIM, HNRNPA1,
NOS1, RCC1, INHBA, SHMT1, ARHGEF1, DKK1, MRPS7, CD80, GREB1, MARK2, SSX1, HAS1, GFRA1, CADM1, PDGFRA, SMARCB1, MCRIP2, PRNP, PPIA, CEBPB, SLC11A2, PPP2CA, CCL3, CASP2, CORIN,
PCSK6, CAST, PRKD3, PTBP1, MMP25, LEF1, PTH1R, DAB2, LRPAP1, P2RX7, GBA1, USF2, CDK7, F9, HSD3B2, DAG1, GLO1, IGFBP6, HNMT, PREP, FGFR4, ALOX5, COL4A1, CISH, ACKR5,
CD40LG, ZAR1, NANOS3, STK10, PTTG1, CNTLN, BBOX1, CS, ITPR1, ASCL2, CASP6, KCNH2, MUC2, SLC26A6, SGK3, SP3, DACH1, MN1, GRK2, DHH, KCNC1, PPP1R12A, RAMP3, ATP7A, ERCC4,
CTLA4, PRCC, ITPR3, LDHB, KLK11, ODF1, NOG, TREH, PEG3, PTK6, GJB1, S100P, ACO2, KLK6, HSPA5, CLEC2B, SSTR1, SERPINF2, RSPO1, RPTOR, UCN, ACTA1, SPA17, RAMP2, RAB1B,
MICA, SCN5A, MTDH, WNT2, NTSR1, SELL, CMA1, IL11, SREBF2, SYCN, OGG1, CUL1, DYRK1A, ID2, PPP1CA, UNG, SPG7, CTNND1, EWSR1, MAP2K1, ARF3, LORICRIN, ADRA2A, LMAN1, PLCG1,
CENPE, FCGR1A, TCF3, HBD, UGCG, ADRA2B, LAMP2, SPRY1, USF1, HSPE1, NR1H4, SLC29A2, SLC10A2, CFP, PSENEN, RPS27A, GTF2B, ARNT, JUND, ATIC, PLK4, MLX, CRHR1, IARS1, ELAVL3,
GCNT1, PDGFD, UBE3A, PTAFR, ROCK1, SLC34A2, HEXA, MAP2K4, PARD6A, AP1M2, ENPP2, SCN10A, SERPINB3, ESPL1, SOCS2, ATG5, HDAC3, HAND1, RAD50, SLC2A12, CEBPD, GCM1, PIGA, BDKRB1, GJC1,
NEK2, PTMS, FGF8, ITGA4, XRCC3, COLQ, CXCR2, AKR1A1, GHSR, SLC7A5, RHOB, DLD, CATSPER2, PDE3A, EPB41, AIRE, HRH1, SEM1, SPTA1, AQP8, SUMO2, NAT1, P2RX4, ADORA1, PYY,
ADAM10, JAZF1, HMGA1, CD19, P2RX3, SPDEF, CILK1, SRF, RPSA, S100A9, KCNJ10, ITGA5, PPARD, GAS6, TIPARP, KIF11, KRT1, SAT1, IKBKB, DDX21, TRPC1, EPPIN, XDH, PRIM1, ACVR2A,
GJB6, GATA6, PLA2G2A, MIR17, INHBB, RUNX1, RRAS, ATF4, OTP, IHH, SLC26A2, CLEC3B, IGFBP4, CYS1, S100A6, TRIAP1, MUC4, TOB1, FABP3, RAP2B, HEXB, SLC16A3, EDN2, HLA-DRB1, ID4,
CAV2, RAB8A, CXCR1, HMGB2, KIT, KRT4, NCOA3, PRDX1, CFLAR, ELF5, TBX3, UBC, CA12, ZNF77, LGALS13, CEACAM6, JAG2, TSKU, ACLY, RGS4, CD99, SERPINB2, DIO1, RHD, KHDRBS1,
BAG1, EMSY, PTS, LYN, NAMPT, CCL13, SLC6A19, RASA1, CHPF, CGB3, SAR1A, SLC5A2, CGB8, SLC22A9, TXNRD1, DHRS9, TRAF3, ISG20, MTR, GRM1, UCP1, WNT1, OGT, AKT3, ESRRG,
CRYAB, SERPINB7, CTSH, EYA1, UBTF, SDC4, RYR1, PRKAR2B, DND1, DCTN1, KLK10, PRDX6, PCNT, MT2A, PFN1, AZU1, CD151, MMP26, PHGDH, CLEC3A, NSF, MCM3

Gene set: urogenital system
The urinary system and genital system considered together. (BRENDA Tissue and Enzyme Source Ontology, BTO_0003091)
